Gene set: arteriosclerosis
Species: Homo sapiens
Database: Harmonizome dataset GeneRIF Biological Term Annotations
Description: An artery disease that is characterized by a thickening and hardening of arterial walls in the arteries. (Human Disease Ontology, DOID_2349)
Set type: biological term
Association: gene-biological term associations from literature-supported statements describing functions of genes
Measurement: association by literature curation

Genes (36):
- KLK1 (kallikrein 1)
- CETP (cholesteryl ester transfer protein)
- LPA (lipoprotein(a))
- EDN1 (endothelin 1)
- TNFSF4 (TNF superfamily member 4)
- RASL11B (RAS like family 11 member B)
- TLR4 (toll like receptor 4)
- TGFB1 (transforming growth factor beta 1)
- TPM1 (tropomyosin 1)
- VEGFA (vascular endothelial growth factor A)
- NOS3 (nitric oxide synthase 3)
- ADIPOQ (adiponectin, C1Q and collagen domain containing)
- CD36 (CD36 molecule (CD36 blood group))
- APOA1 (apolipoprotein A1)
- RAMP1 (receptor activity modifying protein 1)
- MCAM (melanoma cell adhesion molecule)
- CSF1 (colony stimulating factor 1)
- CRP (C-reactive protein)
- VCAM1 (vascular cell adhesion molecule 1)
- F3 (coagulation factor III, tissue factor)
- MIR21 (microRNA 21)
- PPARG (peroxisome proliferator activated receptor gamma)
- CST3 (cystatin C)
- PRL (prolactin)
- SLC34A2 (solute carrier family 34 member 2)
- MPO (myeloperoxidase)
- APOE (apolipoprotein E)
- LPL (lipoprotein lipase)
- VDR (vitamin D receptor)
- CX3CL1 (C-X3-C motif chemokine ligand 1)
- MMP3 (matrix metallopeptidase 3)
- IFNG (interferon gamma)
- LCAT (lecithin-cholesterol acyltransferase)
- SELE (selectin E)
- AIF1 (allograft inflammatory factor 1)
- SPEG (striated muscle enriched protein kinase)
